# lateral wall of outer hair cell

Organism: Rattus norvegicus
Source: Gene Ontology annotations
Aspect: cellular component
Evidence codes: IEA electronic annotation; ISO sequence orthology

The lateral wall of an outer hair cell (OHC) is a unique trilaminate composite consisting of the plasma membrane, an underlying cytoskeletal network containing an actin-spectrin cortical lattice, and an adjacent system of circumferential lamellar organelles known as the subsurface cisternae.

Genes annotated directly (2):
- Slc26a5 (solute carrier family 26 member 5): located in, IEA; ISO
- Spag6l (sperm associated antigen 6-like): located in, ISO

Identifier: GO:0120249
Synonyms: outer hair cell lateral wall
Parent terms: is a lateral part of cell
